Organism: Mus musculus
Source: singleCellBase
Tissue: Visual cortex

Markers, PMID 31027966 (2):
- Mbp (myelin basic protein)
- Olig1 (oligodendrocyte transcription factor 1)

Cell type: Oligodendrocytes, Visual cortex
Papers: Neocortical Projection Neurons Instruct Inhibitory Interneuron Circuit Development in a Lineage-Dependent Manner
